Disease: chronic myelomonocytic leukemia
Species: Xenopus tropicalis
Database: Alliance of Genome Resources disease annotations
Description: A chronic leukemia characterized by monocytosis, increased monocytes in the bone marrow, variable degrees of dysplasia, but an absence of immature granulocytes in the blood.
Identifier: DOID:0080188
Synonyms: chronic myelomonocytic leukemias
Parent terms: is a chronic leukemia; is a myelodysplastic/myeloproliferative neoplasm; is a myeloid leukemia
Evidence codes: IEA electronic annotation

Associated genes (6):
- cdkn2b (cyclin-dependent kinase inhibitor 2B): implicated via orthology, IEA based on CDKN2B (Hsa)
- asxl1 (ASXL transcriptional regulator 1): implicated via orthology, IEA based on ASXL1 (Hsa)
- csf3r (colony stimulating factor 3 receptor): implicated via orthology, IEA based on CSF3R (Hsa)
- tet2 (tet methylcytosine dioxygenase 2): implicated via orthology, IEA based on TET2 (Hsa)
- kdm6a (lysine demethylase 6A): implicated via orthology, IEA based on Kdm6a (Mmu)
- ezh2 (enhancer of zeste 2 polycomb repressive complex 2 subunit): implicated via orthology, IEA based on EZH2 (Hsa)
